Organism: Rattus norvegicus
Source: Alliance of Genome Resources disease annotations
Evidence codes: IEA electronic annotation

Associated genes (2):
- Myf5 (myogenic factor 5): implicated via orthology, IEA based on MYF5 (Hsa)
- Kars1 (lysyl-tRNA synthetase 1): implicated via orthology, IEA based on KRS1 (Sce)

Further genes annotated to more specific terms (50):
- Ackr3 (atypical chemokine receptor 3)
- Col25a1 (collagen type XXV alpha 1 chain)
- Dguok (deoxyguanosine kinase)
- Dna2 (DNA replication helicase/nuclease 2)
- Kif21a (kinesin family member 21A)
- Map2k6 (mitogen-activated protein kinase kinase 6)
- Mapt (microtubule-associated protein tau)
- Mgme1 (mitochondrial genome maintenance exonuclease 1)
- Myh13 (myosin heavy chain 13)
- Myh15 (myosin, heavy chain 15)
- Myh2 (myosin heavy chain 2)
- Myh3 (myosin heavy chain 3)
- Myh4 (myosin heavy chain 4)
- Myh6 (myosin heavy chain 6)
- Myh7 (myosin heavy chain 7)
- Myh7b (myosin heavy chain 7B)
- Nat1 (N-acetyltransferase 1)
- Nat2 (N-acetyltransferase 2)
- Nat3 (N-acetyltransferase 3)
- Ogg1 (8-oxoguanine DNA glycosylase)
- Phox2a (paired-like homeobox 2a)
- Piezo1 (piezo-type mechanosensitive ion channel component 1)
- Piezo2 (piezo-type mechanosensitive ion channel component 2)
- Polg (DNA polymerase gamma, catalytic subunit)
- Polg2 (DNA polymerase gamma 2, accessory subunit)
- Rnaseh1 (ribonuclease H1)
- Rrm1 (ribonucleotide reductase catalytic subunit M1)
- Rrm2b (ribonucleotide reductase regulatory TP53 inducible subunit M2B)
- Ryr1 (ryanodine receptor 1)
- Sall4 (spalt-like transcription factor 4)
- Slc25a31 (solute carrier family 25 member 31)
- Slc25a4 (solute carrier family 25 member 4)
- Slc25a5 (solute carrier family 25 member 5)
- Slc25a5-ps11 (solute carrier family 25 member 5, pseudogene 11)
- Slc25a5-ps9 (solute carrier family 25 member 5, pseudogene 9)
- Sod1 (superoxide dismutase 1)
- Tardbp (TAR DNA binding protein)
- Tfam (transcription factor A, mitochondrial)
- Tk2 (thymidine kinase 2)
- Top3a (DNA topoisomerase III alpha)
- Tubb1 (tubulin, beta 1 class VI)
- Tubb2a (tubulin, beta 2A class IIa)
- Tubb2b (tubulin, beta 2B class IIb)
- Tubb3 (tubulin, beta 3 class III)
- Tubb4a (tubulin, beta 4A class IVa)
- Tubb4b (tubulin, beta 4B class IVb)
- Tubb5 (tubulin, beta 5 class I)
- Tubb6 (tubulin, beta 6 class V)
- Twnk (twinkle mtDNA helicase)
- Zc4h2 (zinc finger C4H2-type containing)

Disease: ophthalmoplegia
Paralysis of one or more of the ocular muscles due to disorders of the eye muscles, neuromuscular junction, supporting soft tissue, tendons, or innervation to the muscles.
Identifier: DOID:539
Synonyms: External Ophthalmoplegia; external ophthalmoplegias; extraocular muscle paralysis; eye movement paralysis; Internal Ophthalmoplegia; Internal Ophthalmoplegias
Parent terms: is a ocular motility disease; is a Paralysis
Child terms with annotated genes: Wieacker-Wolff syndrome (1); mitochondrial DNA depletion syndrome 11 (1); congenital fibrosis of the extraocular muscles (12); congenital myopathy 6 (8); congenital myopathy 1B (1); sensory ataxic neuropathy, dysarthria, and ophthalmoparesis (1); IVIC syndrome (1); distal arthrogryposis type 5 (2); chronic progressive external ophthalmoplegia (16); progressive supranuclear palsy (8)
